# PRIM2

Organism: Homo sapiens
Source: Enrichr library BioPlex 2017
Set type: proteins that physically interact with the named protein or belong to its complex
Resource: http://bioplex.hms.harvard.edu/

Genes (10):
- DCAF10 (DDB1 and CUL4 associated factor 10)
- ERP44 (endoplasmic reticulum protein 44)
- KLHL20 (kelch like family member 20)
- NLGN4Y (neuroligin 4 Y-linked)
- PM20D2 (peptidase M20 domain containing 2)
- PRIM1 (DNA primase subunit 1)
- PRPS2 (phosphoribosyl pyrophosphate synthetase 2)
- RAE1 (ribonucleic acid export 1)
- RGS20 (regulator of G protein signaling 20)
- RNF31 (ring finger protein 31)
